Organism: Homo sapiens
Source: miEAA, GO Annotations indirect mature

microRNAs (80):
hsa-miR-5581-5p, hsa-miR-5698, hsa-miR-1248, hsa-miR-16-5p, hsa-miR-4753-3p, hsa-miR-193b-3p, hsa-miR-4768-5p, hsa-miR-6875-3p, hsa-miR-7156-3p, hsa-miR-532-5p, hsa-miR-6890-3p, hsa-miR-3135b, hsa-miR-504-3p, hsa-miR-4691-3p, hsa-miR-374b-5p, hsa-miR-3916, hsa-miR-200a-3p, hsa-miR-877-5p, hsa-miR-138-2-3p, hsa-miR-365b-3p, hsa-miR-34a-5p, hsa-miR-20b-3p, hsa-miR-4430, hsa-miR-6817-3p, hsa-miR-6873-3p,
hsa-miR-6499-3p, hsa-miR-141-3p, hsa-miR-6833-3p, hsa-miR-449b-3p, hsa-miR-2276-3p, hsa-miR-15a-5p, hsa-miR-4428, hsa-miR-122-5p, hsa-miR-4297, hsa-miR-3674, hsa-miR-3125, hsa-miR-206, hsa-miR-3613-3p, hsa-miR-155-5p, hsa-miR-6832-5p, hsa-miR-6809-3p, hsa-miR-3652, hsa-miR-607, hsa-miR-33a-5p, hsa-miR-7110-3p, hsa-miR-3137, hsa-miR-374a-5p, hsa-miR-130b-5p, hsa-miR-143-5p, hsa-miR-4778-3p,
hsa-miR-7-5p, hsa-miR-4284, hsa-miR-378a-3p, hsa-miR-1304-3p, hsa-miR-4524b-3p, hsa-let-7e-5p, hsa-miR-6789-3p, hsa-miR-4449, hsa-miR-5693, hsa-miR-6741-3p, hsa-miR-33b-5p, hsa-miR-26b-5p, hsa-miR-7111-3p, hsa-miR-365a-3p, hsa-miR-195-5p, hsa-miR-205-3p, hsa-miR-7844-5p, hsa-miR-6881-3p, hsa-miR-4480, hsa-miR-124-3p, hsa-miR-455-3p, hsa-miR-1-3p, hsa-miR-4732-5p, hsa-miR-93-5p, hsa-miR-4638-5p,
hsa-miR-1307-3p, hsa-miR-15b-5p, hsa-miR-6780a-3p, hsa-miR-6859-5p, hsa-miR-877-3p

microRNA set: neutrophil degranulation (GO:0043312)
